Age-Related Memory Disorders
Homo sapiens, Enrichr library DisGeNET

Set type: genes associated with a disease
Resource: https://www.disgenet.org

Genes (41):
- HRH3 (histamine receptor H3)
- SYP (synaptophysin)
- PNOC (prepronociceptin)
- NPY (neuropeptide Y)
- SLC17A6 (solute carrier family 17 member 6)
- PRKN (parkin RBR E3 ubiquitin protein ligase)
- HTR7 (5-hydroxytryptamine receptor 7)
- MAGI2 (membrane associated guanylate kinase, WW and PDZ domain containing 2)
- MDK (midkine)
- ACHE (acetylcholinesterase (Yt blood group))
- HLA-DPB1 (major histocompatibility complex, class II, DP beta 1)
- SLC17A7 (solute carrier family 17 member 7)
- STAT3 (signal transducer and activator of transcription 3)
- GRPR (gastrin releasing peptide receptor)
- SLC6A4 (solute carrier family 6 member 4)
- VEGFA (vascular endothelial growth factor A)
- CHRM1 (cholinergic receptor muscarinic 1)
- GIT1 (GIT ArfGAP 1)
- AKAP5 (A-kinase anchoring protein 5)
- SPHK2 (sphingosine kinase 2)
- KL (klotho)
- MAPT (microtubule associated protein tau)
- LNPEP (leucyl and cystinyl aminopeptidase)
- IL1B (interleukin 1 beta)
- NQO2 (N-ribosyldihydronicotinamide:quinone dehydrogenase 2)
- AVP (arginine vasopressin)
- HTR6 (5-hydroxytryptamine receptor 6)
- REL (REL proto-oncogene, NF-kB subunit)
- APP (amyloid beta precursor protein)
- CHRNA7 (cholinergic receptor nicotinic alpha 7 subunit)
- INS (insulin)
- SLC6A3 (solute carrier family 6 member 3)
- PSEN1 (presenilin 1)
- HTR1A (5-hydroxytryptamine receptor 1A)
- COMT (catechol-O-methyltransferase)
- IGF2 (insulin like growth factor 2)
- BCL2 (BCL2 apoptosis regulator)
- MIF (macrophage migration inhibitory factor)
- SIGMAR1 (sigma receptor chaperone 1)
- DRD2 (dopamine receptor D2)
- GABRA5 (gamma-aminobutyric acid type A receptor subunit alpha5)
